Set: sperm flagellum
Species: Homo sapiens
Database: Harmonizome dataset GO Cellular Component Annotations 2023
Description: A microtubule-based flagellum (or cilium) that is part of a sperm, a mature male germ cell that develops from a spermatid. (Gene Ontology, GO_0036126)
Link: http://amigo.geneontology.org/amigo/term/GO:0036126
Set type: cellular component
Association: gene-cellular component associations from curated gene annotations
Measurement: association by literature curation

Genes (61):
- ABHD2 (abhydrolase domain containing 2, acylglycerol lipase)
- ATP1A1 (ATPase Na+/K+ transporting subunit alpha 1)
- ATP1B1 (ATPase Na+/K+ transporting subunit beta 1)
- ATP1B3 (ATPase Na+/K+ transporting subunit beta 3)
- ATP2B4 (ATPase plasma membrane Ca2+ transporting 4)
- CABCOCO1 (ciliary associated calcium binding coiled-coil 1)
- CCDC181 (coiled-coil domain containing 181)
- CCR6 (C-C motif chemokine receptor 6)
- CFAP251 (cilia and flagella associated protein 251)
- CFAP58 (cilia and flagella associated protein 58)
- CFAP65 (cilia and flagella associated protein 65)
- CFAP70 (cilia and flagella associated protein 70)
- CFAP74 (cilia and flagella associated protein 74)
- CIMAP1A (ciliary microtubule associated protein 1A)
- CST11 (cystatin 11)
- CUL3 (cullin 3)
- DCDC2C (doublecortin domain containing 2C)
- DNAH1 (dynein axonemal heavy chain 1)
- DNAH17 (dynein axonemal heavy chain 17)
- DNAH2 (dynein axonemal heavy chain 2)
- DNAH8 (dynein axonemal heavy chain 8)
- DNAI2 (dynein axonemal intermediate chain 2)
- DNAJB13 (DnaJ heat shock protein family (Hsp40) member B13)
- DNALI1 (dynein axonemal light intermediate chain 1)
- DNHD1 (dynein heavy chain domain 1)
- DRC4 (dynein regulatory complex subunit 4)
- DRC5 (dynein regulatory complex subunit 5)
- DRC9 (dynein regulatory complex subunit 9)
- DYNLT4 (dynein light chain Tctex-type 4)
- EPS8L1 (EPS8 signaling adaptor L1)
- FLACC1 (flagellum associated containing coiled-coil domains 1)
- IFT27 (intraflagellar transport 27)
- IFT88 (intraflagellar transport 88)
- KIF9 (kinesin family member 9)
- LYZL4 (lysozyme like 4)
- LYZL6 (lysozyme like 6)
- MROH2B (maestro heat like repeat family member 2B)
- NXF2 (nuclear RNA export factor 2)
- ODF1 (outer dense fiber of sperm tails 1)
- QRICH2 (glutamine rich 2)
- RPGR (retinitis pigmentosa GTPase regulator)
- RSPH6A (radial spoke head 6 homolog A)
- SAXO1 (stabilizer of axonemal microtubules 1)
- SAXO2 (stabilizer of axonemal microtubules 2)
- SPACA3 (sperm acrosome associated 3)
- SPACA5 (sperm acrosome associated 5)
- SPACA9 (sperm acrosome associated 9)
- SPATA19 (spermatogenesis associated 19)
- SPEF2 (sperm flagellar and cilia associated 2)
- TACR1 (tachykinin receptor 1)
- TACR2 (tachykinin receptor 2)
- TCP11 (t-complex 11)
- TCP11X1 (t-complex 11 family, X-linked 1)
- TEKT3 (tektin 3)
- TEKT4 (tektin 4)
- TEKT5 (tektin 5)
- TPPP2 (tubulin polymerization promoting protein family member 2)
- TTC29 (tetratricopeptide repeat domain 29)
- TTLL3 (tubulin tyrosine ligase like 3)
- TTLL8 (tubulin tyrosine ligase like 8)
- WBP2NL (WBP2 N-terminal like)
